Organism: Mus musculus
Source: miEAA, NPInter mature

microRNAs (3):
mmu-miR-185-5p, mmu-miR-1929-5p, mmu-miR-2861

microRNA set: E2f2
